Gene list: Pinosome
Species: Homo sapiens
Database: Enrichr library Jensen COMPARTMENTS
Set type: proteins located in a subcellular compartment
Resource: http://compartments.jensenlab.org/

Genes (97):
ATP6V1B1, LGALS8, ALB, BMERB1, CARMIL2, CIB1, DHDH, SNX18, PIKFYVE, TIAM1, CDH2, SERPINE2, PTEN, LAMP1, RB1CC1, TMC6, ALS2, MINPP1, RAB5A, ABI1, RAB7A, ANXA2, SCARB2, KRT14, EEA1,
SLC34A1, CTBP1, RAB20, ARF3, MYO1E, SNX9, CLEC4M, ACTN4, SLC11A1, BNC1, CSF1, SNX3, DGKZ, ATG13, RAB11A, CDC42, OCLN, CARMIL1, EFNA2, CD34, WDR1, MYO1A, SLC11A2, EBP, F8,
BAD, BACE2, PAK1, RAC1, CHMP6, FCGR1A, SWAP70, CSF1R, PLCD1, KDR, WDR11, SRC, SNX5, PTPN21, ATP6V1B2, SNX1, ARF6, HSA-MIR-92A-3P, HRAS, NCBP1, MYO1C, CBL, PLEKHA1, SNX33, EGF,
OCRL, PLEK, RAB35, CARMIL3, RAB21, CHMP5, MYO1B, PI3, AKT1, RAB22A, XK, TF, MST1, AKAP9, SYTL1, ANXA7, VPS36, LMOD1, OTC, PSD, RAB34, WASHC2C
